SCX (scleraxis bHLH transcription factor)
Homo sapiens, ChEA3 tissue library, lymphatic

Content: genes co-expressed with the factor in samples of this tissue

Co-expressed genes (300):
UCN, IDUA, PAEP, PRR22, TPSP2, TGFBR3L, CALML6, QTRT1, KYAT1, DECR2, HSF4, CA5A, GPT2, CDH17, RP11-704M14.2, MROH6, GLI4, DNER, MAFK, TMEM151A, SLC26A9, FBXL21P, NOL3, FOXQ1, KIFC2,
LRRC26, KCNK9, CTB-96E2.2, OPN3, SDCBP2, HSD17B3, CRCP, GRB14, PIGQ, HHIPL2, PRSS50, GREM2, MATCAP1, IRX3, CYP4F12, GARIN1A, MYRF, UBALD1, BDKRB1, ZNF579, KNDC1, CAMSAP3, NGEF, HPD, TSNAXIP1,
ARL14, LYPD1, DEFB1, FCHO1, INHA, ANKRD24, TMEM184A, FAM20C, GHRHR, SLC12A7, SLC17A9, CHST8, ASPHD1, ADAMTS13, ANO8, PRKACA, USH1C, NOXA1, FBXL6, ZNF703, EME2, RASD1, TGM3, ANGPTL4, ADSS1,
GFUS, ABCC2, ADAMTS10, IGFALS, ZFTRAF1, AC007881.4, CPLX2, DOK4, RP11-321C24.4, RP5-966M1.6, ENTPD8, CLDN9, RAB40C, HES5, METRN, RP11-5A19.5, PLXNB1, CYP2C9, CPS1, SALL1, SLC7A2, CYTH2, NRBP2, GCKR, RIDA,
CYP2C8, MUC13, DNAJB2, NAT2, MSRB1, HPN, VPS9D1, SLC16A14, GRAMD4, SHROOM1, CREB3L1, GNPTG, ASL, FIZ1, MTND4P20, FAM174C, CHRD, CYP2C18, FST, PRKCSH, DIP2C-AS1, ANTKMT, ANKRD13C-DT, PIERCE1, ENTR1,
CCDC177, ARSL, ZACN, CBX8, TM4SF4, APOE, EPS8L3, RP11-959F10.6, CDA, HGD, MST1, ITPKA, SMOC1, AKAP8L, C8orf82, SNORC, DCDC2, SPIRE2, RP11-290P14.2, RP11-347C12.12, INF2, PAIP2B, GS1-21A4.2, MTG2, ITIH4,
CLDN23, SLC25A42, RAB11B, WFIKKN1, IER5L, ZDHHC11, FGB, MATN4, SPOUT1, RDH12, ABHD8, PILRB, RP11-70K10.2, SLC67A1-AS, RANBP10, OAT, SLC25A18, VPS4A, GTPBP3, MGST1, OR10J6P, CFAP144P1, KAAG1, SHC2, ABCC6,
MOGAT1, SDS, LCN1, ATOH7, C10orf90, MMP15, STX10, LRP5L, DACT2, CTD-2139B15.1, RP11-400G3.5, NME4, MCRIP2, DRC8, MST1L, AKR7L, ASIC3, CTD-2108O9.4, VTN, TAT, HNF1A, ECI1, HSD17B2, ACMSD, RPRML,
FAM170A, KCNG2, CYBA, UGT2A3, SLC6A3, AC145212.2, CEBPB, RP11-132A1.6, TMEM161A, PPP1R16A, FNDC4, DNAAF1, PCK1, ATP1B1, ERLN, GPT, ZNF598, RGS2, ZNF444, MTND4P19, POR, ZNF768, FOXA2, F5, ANKS3,
GCNT1P4, NANOGNBP3, TAFA5, DUS1L, PAH, RFNG, MAPK8IP3, ATP5F1D, F10, PROC, REEP6, CRACR2B, DHX34, LAD1, SEZ6L2, C11orf24, SP5, NSMF, KRT7, MICALL2, HSPE1, BOP1, SHARPIN, APCS, ZNF251,
PRLH, AGT, CTD-3030D20.1, SLC67A1, SLC33A2, ASPSCR1, HGH1, TCN1, PDE1C, CCNO, FASTK, ABCC3, SYPL2, MRPL41, ACTMAP, ZNF787, ABCC6P1, C2orf72, C5, APOB, DRC4, HSD3B7, CTH, APC2, YJU2B,
PAK3, TMEM198, KLK14, TMT1B, FTH1P19, AC112229.1, SCAMP4, TMUB1, RBP4, SERPINA4, PAQR6, CDHR5, RP11-618I10.2, CTD-2012J19.2, RAP2CP1, FOXS1, CDK10, AKR1C2, MAP3K10, MAP2K2, HHATL, PTOV1, ELFN1, UNC5D, TRAF4
